Organism: Saccharomyces cerevisiae S288C
Source: Gene Ontology annotations
Aspect: biological process
Evidence codes: IBA biological aspect of ancestor; IEA electronic annotation; IGI genetic interaction; IMP mutant phenotype; ISS sequence or structural similarity; NAS non-traceable author statement

Genes annotated directly (5):
- GAA1 (GPI-anchor transamidase subunit GAA1): involved in, IMP PMID:11483512; IMP PMID:11598210; NAS PMID:28374821; IMP PMID:7730400; 1 more
- GAB1 (GPI-anchor transamidase subunit GAB1): involved in, IGI with UniProtKB:Q9H490 PMID:12802054; IMP PMID:15075373; NAS PMID:28374821; IEA; 1 more
- GPI16 (GPI-anchor transamidase subunit GPI16): involved in, IMP PMID:11483512; IMP PMID:11598210; NAS PMID:28374821; IEA; 1 more
- GPI17 (GPI-anchor transamidase GPI17): involved in, IMP PMID:11483512; NAS PMID:28374821; IEA; IBA
- GPI8 (GPI-anchor transamidase): involved in, IMP (has input GAS1) PMID:10727241; IMP PMID:11483512; IMP PMID:11598210; NAS PMID:28374821; 3 more

Complexes and other annotated entities (1):
- GPI-anchor transamidase complex: involved in, NAS PMID:28374821

GO term: attachment of GPI anchor to protein
A transamidation reaction that results in the cleavage of the polypeptide chain and the concomitant transfer of the GPI anchor to the newly formed carboxy-terminal amino acid of the anchored protein. The cleaved C-terminal contains the C-terminal GPI signal sequence of the newly synthesized polypeptide chain.
Identifier: GO:0016255
Parent terms: is a protein maturation; part of GPI anchored protein biosynthesis
